# upper rhombic lip

Organism: Mus musculus
Source: Alliance of Genome Resources curated wild-type expression
Aspect: anatomical structure

Genes expressed here (7):
- Wls (wntless WNT ligand secretion mediator): (TS21, RNA in situ) PMID:25209290; (TS26, immunohistochemistry) PMID:25209290; 8 more
- Mirlet7d (microRNA let7d): (TS24, RNA in situ) PMID:31653921; (TS21, RNA in situ) PMID:31653921; 1 more
- Barhl1 (BarH like homeobox 1): (TS24, knock-in reporter) PMID:15044550; (TS19, RNA in situ) PMID:15044550; 1 more
- Pax6 (paired box 6): (TS24, immunohistochemistry) PMID:31586559; (TS21, immunohistochemistry) PMID:31586559
- Chd7 (chromodomain helicase DNA binding protein 7): (TS20, RNA in situ) PMID:30277262
- Yap1 (yes-associated protein 1): (TS24, immunohistochemistry) PMID:31586559; (TS21, immunohistochemistry) PMID:31586559
- Pcna (proliferating cell nuclear antigen): (TS21, immunohistochemistry) PMID:31586559

Identifier: EMAPA:36673
Parent terms: part of rhombic lip
